# PRELADENANT

Organism: Homo sapiens
Source: Probes & Drugs

Targets (4):
- ADORA1 (adenosine A1 receptor): antagonist; biochemical pActivity 6.0; cellular pActivity 6.53
- ADORA2A (adenosine A2a receptor): antagonist; biochemical pActivity 9.05; cellular pActivity 9.0; drug target
- ADORA2B (adenosine A2b receptor): antagonist; biochemical pActivity 6.0
- ADORA3 (adenosine A3 receptor): antagonist; biochemical pActivity 6.0
